1st branchial arch maxillary component ectoderm
Mus musculus, Alliance of Genome Resources curated wild-type expression

Identifier: EMAPA:16389
Parent terms: is a 1st branchial arch ectoderm; part of 1st branchial arch maxillary component
Aspect: anatomical structure

Genes expressed here (28):
- Sdc1 (syndecan 1): (TS17, immunohistochemistry) PMID:2015796
- Nog (noggin): (TS17, RT-PCR) PMID:38300806
- Axin2 (axin 2): (TS17, knock-in reporter) PMID:19653310
- Cyp26c1 (cytochrome P450, family 26, subfamily c, polypeptide 1): (TS15, RNA in situ) PMID:12915310
- Mid2 (midline 2): (TS17, RNA in situ) PMID:26788540
- Bmp7 (bone morphogenetic protein 7): (TS16, RNA in situ) PMID:10633853
- Dkk3 (dickkopf WNT signaling pathway inhibitor 3): (TS17, RNA in situ) PMID:15759274
- Sp5 (trans-acting transcription factor 5): (TS18, RNA in situ) PMID:11071760
- Scube3 (signal peptide, CUB domain, EGF-like 3): (TS17, knock-in reporter) PMID:20957652
- Myo1b (myosin IB): (TS17, RT-PCR) PMID:33013468
- Bmp4 (bone morphogenetic protein 4): (TS16, RNA in situ) PMID:12694205; (TS16, RNA in situ) PMID:18586087; 7 more
- Trp63 (transformation related protein 63): (TS17, immunohistochemistry) PMID:26690418
- Sema3a (sema domain, immunoglobulin domain (Ig), short basic domain, secreted, (semaphorin) 3A): (TS17, RNA in situ) PMID:11231073
- Fgf9 (fibroblast growth factor 9): (TS17, RNA in situ) PMID:10474167
- Zfp503 (zinc finger protein 503): (TS15, RNA in situ) PMID:18351672; (TS17, RNA in situ) PMID:18351672
- Irf6 (interferon regulatory factor 6): (TS17, RNA in situ) PMID:16245336; (TS18, RNA in situ) PMID:16245336
- Shh (sonic hedgehog signaling molecule): (TS16, RNA in situ) PMID:18586087
- Mid1 (midline 1): (TS17, RNA in situ) PMID:26788540
- Dlx2 (distal-less homeobox 2): (TS17, RNA in situ) PMID:9541203; (TS17, RNA in situ) PMID:9392510; 4 more
- Map3k5 (mitogen-activated protein kinase kinase kinase 5): (TS15, RNA in situ) PMID:17602894; (TS17, RNA in situ) PMID:17602894
- Fgf8 (fibroblast growth factor 8): (TS17, RNA in situ) PMID:20845426; (TS17, RNA in situ) PMID:10498682; 9 more
- Pax9 (paired box 9): (TS16, RNA in situ) PMID:9244299; (TS17, RNA in situ) PMID:9244299
- Pitx1 (paired-like homeodomain transcription factor 1): (TS17, RNA in situ) PMID:12434331; (TS18, RNA in situ) PMID:12434331
- Msx2 (msh homeobox 2): (TS18, RNA in situ) PMID:7577436; (TS17, RNA in situ) PMID:9541203; 1 more
- Pitx2 (paired-like homeodomain transcription factor 2): (TS15, RNA in situ) PMID:9539779; (TS15, RNA in situ) PMID:9541211; 2 more
- Foxe1 (forkhead box E1): (TS17, RNA in situ) PMID:19779022
- Cyp26a1 (cytochrome P450, family 26, subfamily a, polypeptide 1): (TS17, RNA in situ) PMID:10354487
- Smo (smoothened, frizzled class receptor): (TS18, RNA in situ) PMID:21859383; (TS18, immunohistochemistry) PMID:21859383
